# WNK4 (WNK lysine deficient protein kinase 4)

Organism: Homo sapiens
Source: KEA3, mentha library
Content: binding partners from mentha

Interacting proteins (14):
AKT1 BCL6 CUL3 ESR2 HSP90AA1 HSP90AB1 KLHL2 KLHL3 NEDD4L OXSR1 SGK1 STK39 YWHAQ YWHAZ
